Gene set: TEAD1 human tf ARCHS4 coexpression
Species: Homo sapiens
Database: Enrichr library ARCHS4 TFs Coexp
Set type: genes whose expression correlates most with the named gene across public RNA-seq samples
Resource: http://amp.pharm.mssm.edu/archs4

Genes (298):
MYOF, COL12A1, UBE3C, COL1A1, THBS2, RAD23B, CANX, TMTC1, CA3, TENM3, DST, NXN, KIF1C, PHLDB2, CD248, PRKG1, TUBB6, EIF4G1, LAMB1, BMP1, SCARA3, TPM2, NDST1, MPDZ, SNX33,
LOXL2, PALM2AKAP2, DMPK, RCN1, AC013461.1, HUWE1, EYA4, LMCD1, FNDC3B, CLTC, SVIL, MAST2, ATP2A2, NCKAP1, CCND1, KDELR2, PKM, FKBP9, WWC2, FHL1, LIMA1, ANLN, PTPRM, DCAF6, TIMP2,
ANO6, SMPX, CKAP4, SH3BP4, NIBAN2, ITGAV, PTPRK, TPM4, SYDE1, CACNA1S, CALU, COL4A2, CAV1, MXRA7, KIF5B, ABL1, TRAM2, CRIM1, FN1, EXT1, NOTCH2, UBFD1, MPRIP, LMOD2, PLXNA1,
RYK, RBM24, LIFR, NID1, ENO3, ADGRA2, USP13, SACS, CALD1, MYO1B, LAMA2, GALNT2, XIRP2, ITGB1, COL5A1, MYO18B, GNG12, PHKA1, SEPTIN11, TJP1, GAS6, SPEG, LOX, PTK7, ATP2B4,
SMTN, NAV2, DOCK1, TAGLN, CYTH3, TXNRD1, PPP1R3A, EHD2, FBN1, DAG1, FYCO1, AC090094.1, VEGFC, PCOLCE, SLC20A2, GPC1, SH3PXD2A, PPFIBP1, MYLK, PTPN11, MYO1C, ANTXR1, PVR, SH3PXD2B, NID2,
SHC1, FBXO32, SGCD, ASB5, CTNNAL1, ARHGEF12, FERMT2, CAPN2, EVC, KANK2, MET, SSR3, CFL2, PTPN14, NFE2L1, ARHGEF17, ROCK2, ICMT, PLOD1, KIRREL1, LRP1, FILIP1L, MYPN, DDR2, PDLIM5,
IPO7, IL6ST, BCAR3, ZNF106, MYBPC1, P3H3, LMAN1, DPY19L1, ARHGAP29, ACTN4, COL5A2, CUEDC1, TBX3, SETD7, CHST3, LAMA4, NOMO1, TNPO1, HDLBP, MCFD2, CDC42BPB, RAB23, BCAR1, FKBP10, MMP2,
NT5E, NRAP, CNOT12, AMOTL2, PCYOX1, CLIC4, DLG5, OBSCN, PACSIN3, SPARC, PGM1, ALPK3, SYNPO2, LTBP1, PDGFRB, DLC1, CMYA5, CCN1, SLC38A2, LTBP2, SLC39A7, CTNND1, AP2B1, SNAI2, COL1A2,
AJUBA, USP53, ARHGAP35, EXT2, KTN1, AMOTL1, ZCCHC24, COL6A1, SAMD4A, CAMSAP2, CCDC80, SEPTIN10, ITGB5, WWTR1, BTBD1, FSTL1, ASPH, TWSG1, LOXL1, PRRX1, IGFBP4, ZNF664, LGR4, SPTBN1, LRRC59,
PIP5K1A, MFN2, MRC2, LMO7, DYNC1H1, ANKRD52, FRMD6, ACTN1, RASSF8, TNNC1, MXRA8, GPX8, HECTD1, PLOD2, ADAM9, ADAMTS12, NEK7, TNNI1, NEB, PDLIM3, KIF13A, VCL, CAV2, SCARF2, ECPAS,
MAP4, JPH2, FAT1, KLHL41, AFAP1, IPO5, YAP1, AFF4, OSMR, RAI14, LAMB2, TRIO, BPNT2, TTN, GANAB, COL6A3, FAM114A1, PTPN21, HEG1, NTN4, FLNC, COL6A2, TBC1D16, MYL9, PXDN,
SERPINH1, ADAMTS1, RP11-766F14.2, VASN, CDH11, FLNA, FLNB, SEMA3C, SMAD3, PALLD, PPP1R3C, SH3D19, IRS1, CAVIN1, POGLUT3, PARVA, CTNNA1, LRP6, TEAD3, EPHA2, ALPK2, CRTAP, ARSJ
